PAIP2 (Homo sapiens): relations recorded in curated interaction databases

PAIP2 interacts with AGO1 (BioGRID) [PMID 29395067]; AGO2 (BioGRID) [PMID 29395067]; ALG13 (BioGRID) [PMID 29395067]; APP (BioGRID) [PMID 21832049]; ATXN2 (BioGRID) [PMID 29395067]; B2M (IntAct) [PMID 37100772]; BAG3 (BioGRID) [PMID 23824909]; CASC3 (BioGRID) [PMID 29395067]; CASP9 (IntAct) [PMID 23434013]; CNOT1 (BioGRID) [PMID 29395067]; CNOT10 (BioGRID) [PMID 29395067]; CNOT9 (BioGRID) [PMID 29395067]; CPEB4 (BioGRID) [PMID 29395067]; CUL3 (BioGRID) [PMID 35563538]; DAZL (BioGRID) [PMID 29395067]; DNALI1 (IntAct) [PMID 32814053]; ELAVL1 (HPRD) [PMID 15175342]; FLII (BioGRID) [PMID 29395067]; FUBP3 (BioGRID) [PMID 29395067]; GABARAPL2 (IntAct) [PMID 20562859]; HELZ (BioGRID) [PMID 29395067]; HIF1AN (IntAct) [PMID 29426014]; HNRNPA1 (IntAct/BioGRID) [PMID 26186194, 28514442]; HNRNPA3 (BioGRID) [PMID 29395067]; HNRNPR (BioGRID) [PMID 29395067].
PAIP2 interacts with IGBP1 (BioGRID) [PMID 22939629]; KLF11 (IntAct) [PMID 32814053]; KPNA4 (IntAct) [PMID 37100772]; LARP4 (BioGRID) [PMID 29395067]; LARP4B (BioGRID) [PMID 29395067]; LIN28A (IntAct) [PMID 34816099]; MEX3B (BioGRID) [PMID 29395067]; MKRN2 (BioGRID) [PMID 29395067]; MOV10 (BioGRID) [PMID 29395067]; MYC (BioGRID) [PMID 35013218]; MYCN (BioGRID) [PMID 35013218]; NDN (IntAct/BioGRID) [PMID 32529326]; NUP58 (IntAct) [PMID 32814053]; NXF1 (BioGRID) [PMID 22658674]; PABPC1 (IntAct/BioGRID/HPRD) [PMID 11438674, 14685257, 16601676, 16804161, 17785442, 20096703 and 4 more]; PABPC4 (BioGRID) [PMID 29395067]; PABPC5 (IntAct/BioGRID) [PMID 32296183, 33961781]; PAIP1 (IntAct/BioGRID) [PMID 26186194, 28514442, 29395067, 33961781, 37100772]; PAIP2B (BioGRID) [PMID 29395067]; PAN2 (BioGRID) [PMID 29395067]; PAN3 (BioGRID) [PMID 29395067]; PDZD8 (BioGRID) [PMID 29395067]; PER1 (BioGRID) [PMID 33961781]; PRRC2B (BioGRID) [PMID 29395067]; PUM1 (BioGRID) [PMID 29395067].
PAIP2 interacts with PUM2 (BioGRID) [PMID 29395067]; RBMS2 (BioGRID) [PMID 33961781]; RBMX (BioGRID) [PMID 29395067]; RC3H1 (BioGRID) [PMID 29395067, 30209976]; RC3H2 (BioGRID) [PMID 30209976]; RPL11 (BioGRID) [PMID 21988832]; SCCPDH (IntAct/BioGRID) [PMID 26186194, 28514442, 33961781]; SECISBP2 (BioGRID) [PMID 29395067]; SMG7 (BioGRID) [PMID 29395067]; SRSF9 (BioGRID) [PMID 29395067]; SYNCRIP (BioGRID) [PMID 29395067]; TDRD3 (BioGRID) [PMID 29395067]; TOP3B (BioGRID) [PMID 29395067]; TRA2B (BioGRID) [PMID 29395067]; TRIM25 (BioGRID) [PMID 29117863]; TRIM54 (BioGRID) [PMID 31391242]; UBE2D1 (IntAct) [PMID 16601676]; UBR5 (IntAct/BioGRID/HPRD) [PMID 16601676, 21726813, 26224628]; UPF1 (BioGRID) [PMID 29395067]; XPO1 (BioGRID) [PMID 26673895]; YTHDF2 (BioGRID) [PMID 29395067]; ZCCHC3 (BioGRID) [PMID 29395067].